Organism: Caenorhabditis elegans
Source: Alliance of Genome Resources curated wild-type expression

Genes expressed here (3):
- egl-18 (Putative transcription factor egl-18): (Nematoda Life Stage, in situ reporter) PMID:11532911
- elt-6 (Transcription factor elt-6): (Nematoda Life Stage, in situ reporter) PMID:11532911
- hlh-2 (Helix-loop-helix protein hlh-2): (Nematoda Life Stage, immunohistochemistry) PMID:9187144

Structure: ABalaapaa
embryonic cell
Identifier: WBbt:0006382
Parent terms: is a embryonic cell
